RNA 5'-cap (guanine-N7)-methylation
Macaca mulatta, Gene Ontology annotations

The process whereby a guanine in 5-cap is methylated at the N7 position of guanine.

Identifier: GO:0106005
Parent terms: is a RNA (guanine-N7)-methylation; part of 7-methylguanosine RNA capping
Aspect: biological process
Evidence codes: IEA electronic annotation

Genes annotated directly (2):
- RAMAC (RNA guanine-7 methyltransferase activating subunit): involved in, IEA
- RNMT (RNA guanine-7 methyltransferase): involved in, IEA
